Organism: Homo sapiens
Source: ChEA3 tissue library, breast
Content: genes co-expressed with the factor in samples of this tissue

Co-expressed genes (300):
ST8SIA5, SPATA6L, ZNF321P, SLC25A34, CYB5R5, RP11-307A17.2, GALR1, NMNAT1, MCF2L2, DAND5, TMEM266, RP11-9J18.1, OR7D2, CHP2, AP006285.1, AP006285.2, SLC14A2, DACT3, RP11-124D2.7, CFAP97D1, ZNF716, AC016712.1, UQCRHL, MYOM3, FAM153B,
GVQW1, HSPE1P10, CFAP92, SMIM31, RP11-209M4.1, RGR, FOXL2NB, KCNG4, SEC14L6, LINC03042, LDHAL6CP, KCNK10, CRYBB2P1, ZNF208, CDH7, INO80C, ATP1A4, FAM221A, CNBD2, LILRA5, RP11-820K3.3, DHODH, GRM7, DNAI4, FGF13,
ACBD7, AGBL4, KRTAP9-6, SLC24A4, MDS2, NPFFR1, ZNF383, KCNV1, ZNF684, TMEM236, FAM124B, TOGARAM2, CCDC158, MORN3, MYLK4, LRRC57, ZNF396, AC008072.1, IGHVII-20-3, RP11-169L17.3, XKR9, PNLIPRP1, MSANTD1, PATE4, PRR19,
GRAMD4P3, RP11-58E21.1, RP11-111M22.2, CA5A, ZNF200, RP5-1198O20.5, EYS, UTS2B, PKD2L2, RP11-624J6.2, SCN3B, ZNF519, NOS2P3, CCL16, CIBAR1P2, C10orf53, KCNE1, SLC26A8, HTN1, SLC16A12, ZNF726, CTD-2311M21.2, TMC2, UNC13C, GSG1,
ZNF774, ZNF225, CCDC30, OLA1P2, NOS1, TCF23, C2orf81, DCDC1, RP11-44F14.1, ZNF829, NUBPL, UNC80, DLEU1, IZUMO1, CRPPA, HAMP, OLA1P3, UBE2Q2P2, MTCO1P1, C2orf92, IRAK1BP1, RP11-15G8.1, SUCLG2P4, KLHL33, ZNF891,
GADL1, SLC36A2, ROCK1P1, ZNF835, MOBP, SIGLEC8, KSR2, HYKK, IDO2, LRRC37A9P, MC2R, RP11-34P1.1, DRAXIN, RP11-484L7.2, TPTE2P2, TSLIG3C, ZNF619, SULT1C5P, CTB-134H23.3, CCDC38, RP11-455G16.1, PKD1L2, IGLON5, SLC4A5, RP11-1016B18.1,
C8orf34, EPS15P1, ZFP42, KLRD1, PSMD10P2, ZIM3, RP11-231P20.2, ASPA, RP11-339B9.1, CTCFL, GTF2IP11, PCDH15, LMNTD1, BNIP3P28, PPP5D1P, LYRM7, C4BPB, RP11-365F18.3, DNAL1, NLRP12, MAS1, WDR31, GTF2IP7, ATP6V0D2, INPP5B,
RP11-44D5.1, RPL3L, ZNF567, LINC02210, NPAP1, ANKLE1, PAX1, CATSPER2, CHST6, ZNF345, ATP10B, PCDHA4, GABRB3, LRRC19, RP1-217P22.2, AC005281.1, AP4S1, RP11-551L14.4, CCDC169, ZNF556, RP11-809N15.3, CNTNAP5, CATSPERG, ZNF483, SLC9A4,
CCR4, RP11-567M21.3, ATP5F1AP10, PYHIN1, GPR82, HAP1, ONECUT3, CLLU1, ZNF791, VSIG1, SH2D3A, ACSM2B, MTCO1P25, SLC71A3P, RP11-693N9.2, SLC7A14, TCEANC2, CTD-2192J16.17, NME6, TAC4, ZNF99, PRND, C20orf144, METTL6, MTND4P30,
AL023806.1, STK33, RP11-586D19.1, KIR3DX1, CFAP69, ASB4, PDE12, SAG, NIM1K, CACNB4, SLC9A7P1, SLC6A20, RNF125, AIRE, ABRAXAS1, FUT1, CTD-2521M24.4, TSPYL3, NDE1P2, FRRS1L, ZBTB8B, RAD9B, AC156455.2, RP11-74M13.4, RP11-153M7.3,
RPH3A, GTPBP10, KLF17, CDH8, MTFMT, AGBL1, GEMIN6, ESYT3, DCX, LHFPL5, ZNF470, LRMDA, BCL2L14, RP5-1000K24.2, ASB18, LRRC49, SV2B, AC025335.1, CTSLP2, KCTD19, TSSC2, TPRXL, NPHP1, RP1-296G17.3, CEACAM19,
CLNK, SDHAF4, XKR4, HTR3B, CTD-3105H18.14, CROCCP3, DELEC1, OLAH, RAB42, OPRD1, TMIGD2, VENTX, RDH16, NANOG, MYOZ3, CYSLTR1, OTOA, TPH2, LCA5L, SERPINA10, FAM135B, CCDC141, CHRNA7, CRIPTO3, DYNAP

Transcription factor: ST18 (ST18 C2H2C-type zinc finger transcription factor)
